Organism: Mus musculus
Source: miEAA, miRPathDB GO Molecular function mature

microRNAs (1):
- mmu-miR-5107-5p

microRNA set: RNA polymerase III type 3 promoter DNA binding
